Organism: Homo sapiens
Source: MSigDB 2026.2.Hs, Human Phenotype Ontology

Members (8):
HBB, RHAG, CFH, COPZ1, CFI, KLF1, HELLPAR, CD46

Gene set: HP_DECREASED_MEAN_CORPUSCULAR_HEMOGLOBIN_CONCENTRATION
Decreased mean corpuscular hemoglobin concentration. A reduction from the normal range of the average amount of hemoglobin per red blood cell (27 to 31 picograms/cell). A reduced mean corpuscular hemoglobin (MCH) may indicate a hypochromic anemia, but the MCH may be normal if both the total hemoglobin and the red blood cell count are reduced. []
Exact source: HP:0025547
